Organism: Homo sapiens
Source: DSigDB
Evidence: PubChem bioassay activity

Targets (1):
- CYP2D6 (cytochrome P450 family 2 subfamily D member 6 (gene/pseudogene)): Potency 2.5119 uM

Compound: antazoline
